Organism: Homo sapiens
Source: ChEA3 tissue library, skin
Content: genes co-expressed with the factor in samples of this tissue

Co-expressed genes (300):
RP11-241F15.3, RP11-318G8.2, RP11-287F9.1, TOPAZ1, ADGRG4, GTF2IP2, RP11-213G2.5, GRAMD4P3, RP11-715F3.1, OR11A1, SLC10A5P1, OR52E7P, CTB-95D12.1, PACRGL, HTN3, SMIM21, TBC1D32, RPS4XP5, MTND6P17, CCDC34P1, AP002962.1, MTCO3P39, AC008565.1, SRRM1P2, RP11-10F11.3,
DDX4, SLC35G3, TRIM64C, RP11-769N22.2, OR2AL1P, OR5BN1P, ZSCAN30, C18orf63, TERF1P1, MTND6P5, TRIM22, OR6C76, SLC7A13, LRTM3, SCD5, RP11-478B9.2, TMEM212, RP3-399J4.4, TBC1D8B, LRRC72, ATP5F1AP10, RP4-566D2.1, KCNE4, ANKRD20A10P, RP11-452D12.1,
RP11-225N10.3, OR4A14P, HTN1, RP11-305A4.5, WFDC11, MTND2P33, RP3-521E19.3, SGO1P1, CIR1P3, VN1R90P, RP5-837O21.2, RP11-749H20.3, RP11-163O19.16, TRIM53BP, ASB4, TERF1P3, ANKRD18DP, RP11-1217F2.17, CYLC1, NEDD4, ASTN2, CTC-311G1.1, RP11-231I13.2, TRIM49D1, MTND6P19,
KCNV1, MTND5P9, HNRNPH3P1, TMEM182, REXO1L1P, FMO11P, SEC63P2, SULT1B1, BX682235.1, AGGF1P9, SRRM1P3, RP11-526A4.1, IQCF3, AL022344.2, TRAPPC3L, RP11-338N12.1, MTCO3P10, AC013470.6, TLK1P1, ANKRD36BP2, PAICSP7, MAGEB4, TMEM45A, MTND6P16, RP11-483E23.9,
NXNL2, MTND5P6, RP1-60G11.1, ELL2P2, OR4G3P, CBLN4, CXorf66, BMI1P1, OR5T3, NPM1P10, SGO1P2, OR12D3, CSMD3, RP11-22C8.1, ARHGAP15, MGAT4D, CYLC2, CYP46A1, RP11-738O11.9, RP4-552O12.1, TDRD15, TRIM60P16, HMGB3P5, GABRR3, XKR3,
RP11-399D15.1, RPL12P5, RPL12P22, OTC, MTND4P31, MTND5P35, ZDHHC15, OOSP1, SPZ1, RP11-108N13.1, AL672296.1, AC113618.2, RP11-1267H10.4, MTND5P24, NF1P1, FCRL5, RPF2P2, VN1R92P, RP11-1217F2.22, MTND2P25, LINC03043, OR6C71P, BTBD7P2, MTND2P15, MTCO3P45,
OR4A18P, MTND5P17, SPP2, RP11-474C8.5, KPNA5, ZPBP, OR5F1, AGGF1P5, AC007204.3, IZUMO3, MTND6P9, TECRL, VN1R8P, MTCO3P4, CCDC169, RP1-107N3.1, RP11-950K24.2, STARD8, PAQR9, RP11-23F23.3, OR4A48P, SLFN12L, PNPT1P2, ZNF840P, DEFB105A,
ABO, MIPOL1, AGGF1P10, VN1R110P, RP11-313I2.10, NDUFA12P1, CTD-2335L22.6, KATNBL1P1, RP11-375N15.1, MTND6P10, RP11-674I16.2, GARIN3P1, MTND4P18, TERF1P2, OTOR, CCDC122, MTATP6P9, RP3-474G15.1, RPL36AP35, MTND6P25, RP11-497J7.4, YIPF7, AC002486.2, GRAMD4P7, FRK,
MTND2P5, RP11-61D1.3, RP11-68D16.2, RP1-232L22__A.1, GTF3AP6, CENPUP1, RP11-104D21.2, AC019178.3, LDHAL6CP, VN1R31P, OR4K6P, PHOX2B, RPL6P8, AC016561.1, SLC17A1, GABRG1, RP11-342F21.1, BCO2, MAB21L3, MTND5P7, FSIP2, OR4G1P, LRRC53, WDR87, BCAS2P3,
HTRA4, ADAM2, AC009091.1, XXYAC-YM21GA2.1, HMGB3P1, RP1-107N3.2, MTND5P31, CTD-2517O10.5, RP11-424I3.1, RP11-963H1.1, CIR1P2, INTU, MTND5P16, CMB9-14B22.1, MTND5P33, RP11-326L17.1, LTV1P1, FMR1NB, RP11-330M2.3, RP11-430C1.2, VN1R11P, RP11-468N14.1, RP11-1152B5.1, SKINT1L, RP11-3D23.1,
MTCYBP12, MTND6P12, CFAP69, DPRXP2, GAPDHP26, WDR95P, HORMAD2, RP11-234B24.5, NOP56P2, CYCTP, MTND2P4, TRIM49B, CARS1P1, SPAM1, ADAM32, OR9I1, MTND6P11, RP11-618I10.4, LRRC34P1, MTND2P22, POTEM, ANKRD18EP, MTND6P7, THAP12P5, RP11-273P3.1,
OR5H1, RIMS2, NPM1P52, MTND2P18, FMO10P, CCDC144A, RP11-72M10.5, SPINK9, MTND6P8, RP11-325P15.2, RP11-471G13.5, ODF2L, CTD-2356P16.6, MPPE1P1, NF1P2, ZNF92P2, OR5H8, OR5H2, RP11-1030E3.2, DCAF4L2, RP11-472F14.4, TEX47, MTCO2P18, ATP9B, KRTAP13-6P

Transcription factor: ZNF479 (zinc finger protein 479)
